GO term: response to methamphetamine hydrochloride
Species: Rattus norvegicus
Database: Gene Ontology annotations
Description: Any process that results in a change in state or activity of a cell or an organism (in terms of movement, secretion, enzyme production, gene expression, etc.) as a result of a methamphetamine hydrochloride stimulus.
Identifier: GO:1904313
Synonyms: response to methamphetamine HCL
Parent terms: is a response to amine
Child terms with annotated genes: cellular response to methamphetamine hydrochloride (1)
Aspect: biological process
Evidence codes: IDA direct assay; IEP expression pattern; ISO sequence orthology

Genes annotated directly (12):
- Gad1 (glutamate decarboxylase 1): involved in, IEP PMID:30275762
- Cd8a (CD8 subunit alpha): involved in, IEP PMID:25678251
- Rps6kb1 (ribosomal protein S6 kinase B1): involved in, IEP PMID:15837117
- Snx27 (sorting nexin 27): involved in, IEP PMID:12740601
- Atp1a3 (ATPase Na+/K+ transporting subunit alpha 3): acts upstream of or within, ISO
- Gsk3b (glycogen synthase kinase 3 beta): involved in, IDA PMID:32670551
- Gabra1 (gamma-aminobutyric acid type A receptor subunit alpha 1): involved in, IEP PMID:30275762
- Pitx3 (paired-like homeodomain 3): involved in, IEP PMID:21547080
- Sigmar1 (sigma non-opioid intracellular receptor 1): involved in, IEP PMID:32670551
- Cd4 (Cd4 molecule): involved in, IEP PMID:25678251
- Hspa5 (heat shock protein family A (Hsp70) member 5): involved in, IEP PMID:19826936
- Slc6a1 (solute carrier family 6 member 1): involved in, IEP PMID:30275762

Further genes annotated to more specific terms (1):
Ppp1r15a
